# FADU UPPER AERODIGESTIVE TRACT TenPx24

Organism: Homo sapiens
Source: Enrichr library CCLE Proteomics 2020
Set type: proteins with high abundance in a cell line or tissue by mass spectrometry
Resource: https://portals.broadinstitute.org/ccle

Genes (532):
OXLD1, SDF2L1, CHCHD7, NFRKB, SPEG, BBS9, FOXC1, PTGR2, CTTN, ZNF827, BCLAF1, MRPL30, RIF1, AK3, INO80C, NOP10, DSG3, TACSTD2, TRAF3IP2, PABPN1, ZNF319, MCAT, MSH3, ZBTB47, SLC3A2,
MT1E, NXF2, GTF2A1, ALCAM, SF3B5, PPRC1, RIMS2, GEMIN6, HEXIM2, CCDC120, LRRC58, DDX20, ASXL3, RPS19BP1, WBP11, CREBBP, METTL16, C19orf12, ENKD1, SACK1B, EDARADD, GEMIN7, PKD1, EIF1, AGGF1,
ARNT2, MARK2, TRIM29, STAM2, ZNF646, RBBP6, YAE1, TASOR2, EIF3J, PPP1R13B, RARG, MPO, HBZ, SNW1, ZBTB1, MICALL1, RLF, CCDC85B, MRPL58, NOS3, NOLC1, MAPKBP1, FBRS, DNTTIP1, ZNF629,
EPHB1, C5, KAT6A, DNAJA2, RNASE3, UBALD2, OSTC, ZNF106, KDM6B, SYCE1, HOXB4, IL1RN, HNRNPC, CELSR2, GADD45GIP1, MSL2, TAX1BP3, RBM25, ERCC6, SART1, TUFM, MRM1, ZC3HAV1, GOLGA4, WTAP,
OSCP1, COIL, LY6D, CD86, SFSWAP, IFIT3, CLOCK, APC, RSRC2, GSTP1, MTDH, SP100, ZNF292, MRPL49, CDH5, EFHD2, C1orf116, SPEN, MICB, ADAMTS12, CHTF8, BAD, INTS14, OASL, ADGRG1,
CYB5D2, PISD, PCDH1, BCL3, KAT7, MRPL12, GOLGA5, CCP110, ERC1, MRPL23, TSHZ2, TRUB1, ZNF598, AK4, LCA5, GABPB2, CEBPB, ZNF513, CDC37L1, NR2C2, IP6K2, YJU2B, MRPS18A, EDRF1, NSD1,
NTAQ1, CLCA2, ZNF296, OLFM1, ZNRD2, NBPF1, CYP4V2, DIDO1, CHD6, EAF1, MBD6, TNS4, S100A2, GPR107, TOX4, RELA, MBD2, SFN, EIF1AD, LCOR, PSIP1, TBC1D22B, TFAM, TTN, DSCC1,
HIPK1, RAD52, ZBTB7B, WAPL, TCF20, GPHN, PTN, BRSK1, NECTIN4, PYCR1, COA4, CHD8, MRPL41, SACK1G, SELENOS, SMNDC1, SNIP1, ZNF761, HMG20A, FADD, SHTN1, PMP2, SNCG, SF3B2, SOX15,
UBFD1, MAFG, POLDIP3, C16orf96, FUS, ZBTB9, DEPDC1, NEB, WDR55, TRIM8, PPP1R13L, RAI1, BDP1, ELF3, CD84, CCDC112, VCF1, RELN, PKP3, CHCHD6, PRKRA, HPN, MRPL40, TUBGCP6, HBG1,
APTX, THAP11, SKIL, S100A14, WDR89, EMC8, MAFF, YBX3, LIAS, ANG, DLST, CHFR, PAGR1, SELP, IRF6, STK36, FOSB, CELSR3, RPLP1, MRPL10, CAMSAP2, GOSR1, DNLZ, GORASP2, CDH1,
SRSF9, CFL1, SMN1, EIF1AX, GLYATL2, MPL, PSTPIP1, CELSR1, ATF4, YLPM1, ZNF385A, JMJD7, RNF220, CMC4, YBEY, OSER1, ZRSR2, ZNF410, COX6A1, TTLL12, MRPS31, SYNC, CHD9, MFAP1, PRRC2B,
SNRPB2, TRIP11, BTN3A2, P4HB, PLEKHG3, NIPBL, IBTK, EP300, GPKOW, AP3B2, EXOC6B, ARK2N, PTK6, PPP4R3A, IRF9, VDR, IRX2, ATXN3, KAT5, PID1, INO80E, RPP25L, TAF3, CEP290, IGFBP6,
HDGFL3, ISCU, BPIFB2, KTN1, CD2BP2, FUBP1, C1QBP, FOXJ3, FOXK2, SGSH, LAD1, HOXB13, PHF5A, NUCB1, MRPL46, DNAL4, PHC3, AGMAT, YY1, POLD4, MPLKIP, IRF2BPL, NHSL3, FAM194C, HEXIM1,
TERF2IP, ANAPC11, SERPINB5, PHF8, ARHGAP32, SETX, IFT20, JDP2, THBD, TIMM9, DUSP28, GLRX5, MYCBP, LTBP3, CCNT1, ANAPC16, TMEM106C, ZSCAN12, HECTD4, CITED2, TNK1, PPIF, KRT3, NHP2, EEF1B2,
PDLIM1, SLC7A11, PHF3, MTFR1, ALDH3A1, MRPL54, NSUN3, ZNF282, TPSAB1, WBP4, ZNF385B, NT5C3A, FAM76B, ANKRD2, COX16, ZBTB44, BTBD8, DAB2IP, TSPYL1, BLNK, AIMP1, SHANK2, CCL5, MRPL53, NKX3-1,
IRF7, DCTPP1, TCEA1, PUS1, TIAM2, SURF2, ZC3H14, PLA2G6, NUP50, NENF, GPATCH8, MRTFA, XPNPEP3, TIMM10, TCEAL9, KLF4, NOTCH1, MBLAC1, SNRPA1, PPFIA1, NTRK3, FAM204A, GMEB2, CEP170B, TLR3,
SNRK, AKAP4, MCTS1, KATNIP, COBLL1, MYCL, TAF15, PLCE1, ACOT2, TJAP1, TP63, PRMT9, ST13, GGT6, AFF4, PPFIA2, STARD5, TUSC1, GSKIP, LYPD3, NUMB, MBNL3, DMRTA2, TOGARAM1, POLB,
MYBPH, HLA-E, FOXN3, S100A16, FRMD4B, TBC1D22A, E2F4, MRRF, ZNF688, ELF1, SYTL5, ZC3H13, GLI4, YWHAZ, C15orf40, ZC3H12A, LTO1, MTRFR, NFKBIA, COA7, CEBPD, TNRC18, RBM27, PRRC2A, PHKA1,
ZNF644, ITGAX, DNTTIP2, PIK3R6, MIDEAS, SGPP1, SUMO3, HNRNPA3, MRPS6, C5orf15, NFS1, ZBTB35, TCOF1, HOXC8, RRP1B, NECTIN1, WIPF2, TBL1XR1, EML6, PKP1, ZNF597, PPL, PHF20L1, HYLS1, RBBP8NL,
CRELD2, ANKRD54, EGR1, ZSCAN5A, PRSS21, MRPS28, MRPL50, LGMN, ABCA10, HCCS, ERCC8, SORCS1, ELOA, ALG13, MYO5C, GEMIN8, UHRF2, DEPDC7, COX17, MANSC1, TPT1, CD14, PPP1R27, MAX, NBN,
NRK, NGRN, UBR7, AKIRIN1, MRPS34, BAZ2B, SIN3A, MMRN1, LAMB3, ATF2, RPLP2, RNASE6, CASKIN1, ISCA2, SPRR1B, ZNF839, DMTF1, BANF1, CLASRP, C12orf43, KMT5B, PSMC6, AKAP13, SFMBT2, C2orf68,
TERF2, CNOT12, ZNF768, IRF1, ATP5PF, TMEM40, IGSF21
